Organism: Danio rerio
Source: Gene Ontology annotations
Aspect: biological process
Evidence codes: IBA biological aspect of ancestor

Genes annotated directly (1):
- bcas3 (BCAS3 microtubule associated cell migration factor): involved in, IBA

Further genes annotated to more specific terms (35):
- ambra1a (autophagy and beclin 1 regulator 1a)
- ambra1b (autophagy and beclin 1 regulator 1b)
- atg101 (autophagy related 101)
- atg13 (ATG13 autophagy related 13 homolog (S. cerevisiae))
- atg14 (autophagy related 14)
- atg16l1 (autophagy related 16 like 1)
- atg16l2 (autophagy related 16 like 2)
- atg3 (autophagy related 3)
- atg4b (autophagy related 4B, cysteine peptidase)
- atg4da (autophagy related 4D, cysteine peptidase a)
- atg5 (ATG5 autophagy related 5 homolog (S. cerevisiae))
- atg7 (ATG7 autophagy related 7 homolog (S. cerevisiae))
- atg9b (autophagy related 9B)
- becn1 (beclin 1, autophagy related)
- bnip3 (BCL2 interacting protein 3)
- bnip4 (BCL2 interacting protein 4)
- elapor1 (endosome-lysosome associated apoptosis and autophagy regulator 1)
- emc6 (ER membrane protein complex subunit 6)
- gabarapa (GABA type A receptor-associated protein a)
- pacs2 (phosphofurin acidic cluster sorting protein 2)
- pik3c3 (phosphatidylinositol 3-kinase, catalytic subunit type 3)
- rab1aa (RAB1A, member RAS oncogene family a)
- rab33bb (RAB33B, member RAS oncogene family b)
- rb1cc1 (RB1-inducible coiled-coil 1)
- retreg2 (reticulophagy regulator family member 2)
- si:ch211-260e23.9 (si:ch211-260e23.9)
- si:dkey-28b4.8 (si:dkey-28b4.8)
- sting1 (stimulator of interferon response cGAMP interactor 1)
- tcirg1a (T cell immune regulator 1, ATPase H+ transporting V0 subunit a3a)
- tmem41b (transmembrane protein 41B)
- tp53inp2b (tumor protein p53 inducible nuclear protein 2b)
- vmp1 (vacuole membrane protein 1)
- wdr45 (WD repeat domain 45)
- wdr45b (WD repeat domain 45B)
- wipi2 (WD repeat domain, phosphoinositide interacting 2)

GO term: autophagosome organization
A process that is carried out at the cellular level which results in the assembly, arrangement of constituent parts, or disassembly of an autophagosome.
Identifier: GO:1905037
Synonyms: autophagic vacuole organization
Parent terms: is a vacuole organization; part of macroautophagy
Child terms with annotated genes: autophagosome assembly (35)
